Organism: Mus musculus
Source: miEAA, GO Annotations indirect mature

microRNAs (34):
- mmu-miR-10a-5p
- mmu-miR-10b-5p
- mmu-miR-1195
- mmu-miR-1199-5p
- mmu-miR-124-3p
- mmu-miR-1306-5p
- mmu-miR-139-5p
- mmu-miR-1946a
- mmu-miR-1946b
- mmu-miR-296-5p
- mmu-miR-298-5p
- mmu-miR-3082-5p
- mmu-miR-3089-5p
- mmu-miR-339-5p
- mmu-miR-340-5p
- mmu-miR-3474
- mmu-miR-34b-5p
- mmu-miR-363-5p
- mmu-miR-467f
- mmu-miR-509-5p
- mmu-miR-5107-5p
- mmu-miR-5135
- mmu-miR-546
- mmu-miR-582-5p
- mmu-miR-665-3p
- mmu-miR-669m-3p
- mmu-miR-690
- mmu-miR-706
- mmu-miR-709
- mmu-miR-759
- mmu-miR-7b-5p
- mmu-miR-804
- mmu-miR-876-5p
- mmu-miR-9-5p

microRNA set: photoreceptor cell morphogenesis (GO:0008594)
